Organism: Mus musculus
Source: TFLink, small-scale evidence

Targets (1):
- Cdkn1a (cyclin dependent kinase inhibitor 1A): inferred by curator [TRRUST]; PMID 29087512, 12038984

Transcription factor: Hspb1 (heat shock protein family B (small) member 1)
